increased circulating adrenocorticotropin level
Mus musculus (genes given as human orthologs), Harmonizome dataset MPO Gene-Phenotype Associations

elevated concentration in the blood of the pituitary hormone that stimulates the secretion of adrenal cortical steroids and induces growth of the adrenal cortex (Mammalian Phenotype Ontology, MP_0001748)

Link: http://www.informatics.jax.org/searches/Phat.cgi?id=MP:0001748
Set type: phenotype
Association: gene-phenotype associations from phenotyping studies of knockout mice
Measurement: association by various assays depending on phenotype

Genes (13):
- AGTR2 (angiotensin II receptor type 2)
- CNR1 (cannabinoid receptor 1)
- CORT (cortistatin)
- CYP11A1 (cytochrome P450 family 11 subfamily A member 1)
- CYP11B2 (cytochrome P450 family 11 subfamily B member 2)
- DRD2 (dopamine receptor D2)
- GRID2 (glutamate ionotropic receptor delta type subunit 2)
- MC2R (melanocortin 2 receptor)
- NR3C1 (nuclear receptor subfamily 3 group C member 1)
- NTRK2 (neurotrophic receptor tyrosine kinase 2)
- SSTR2 (somatostatin receptor 2)
- TLR2 (toll like receptor 2)
- UCN2 (urocortin 2)
